microRNA set: NONMMUG006754
Species: Mus musculus
Database: miEAA, NPInter precursor

microRNAs (1):
- mmu-mir-214
